Organism: Homo sapiens
Source: Harmonizome dataset HMDB Metabolites of Enzymes
Set type: metabolite
Association: protein-metabolite associations by manual literature curation
Measurement: association by literature curation

Genes (34):
- CPT1A (carnitine palmitoyltransferase 1A)
- MOGAT3 (monoacylglycerol O-acyltransferase 3)
- LPL (lipoprotein lipase)
- CD36 (CD36 molecule (CD36 blood group))
- LIPF (lipase F, gastric type)
- APOC3 (apolipoprotein C3)
- APOA4 (apolipoprotein A4)
- PNLIPRP2 (pancreatic lipase related protein 2 (gene/pseudogene))
- CEL (carboxyl ester lipase)
- PNPLA4 (patatin like domain 4, phospholipase and triacylglycerol lipase)
- MOGAT1 (monoacylglycerol O-acyltransferase 1)
- DGAT1 (diacylglycerol O-acyltransferase 1)
- CPT1B (carnitine palmitoyltransferase 1B)
- APOB (apolipoprotein B)
- PNLIPRP1 (pancreatic lipase related protein 1)
- PNLIP (pancreatic lipase)
- SLC27A1 (solute carrier family 27 member 1)
- MGLL (monoglyceride lipase)
- DGAT2 (diacylglycerol O-acyltransferase 2)
- LIPA (lipase A, lysosomal acid type)
- CETP (cholesteryl ester transfer protein)
- LIPC (lipase C, hepatic type)
- LIPG (lipase G, endothelial type)
- P4HB (prolyl 4-hydroxylase subunit beta)
- APOA5 (apolipoprotein A5)
- MOGAT2 (monoacylglycerol O-acyltransferase 2)
- CES1 (carboxylesterase 1)
- PNPLA3 (patatin like domain 3, 1-acylglycerol-3-phosphate O-acyltransferase)
- LIPE (lipase E, hormone sensitive type)
- APOE (apolipoprotein E)
- APOA1 (apolipoprotein A1)
- MTTP (microsomal triglyceride transfer protein)
- CPT2 (carnitine palmitoyltransferase 2)
- PLB1 (phospholipase B1)

Gene set: TG(22:0/22:0/18:3(9Z,12Z,15Z))
Link: http://www.hmdb.ca/metabolites/HMDB46399
